Relations of Homo sapiens MGAT1 in MSigDB transcription factor motif sets, through Pathway Commons

MGAT1 has its expression controlled by MYOD1; NHLH1; TCF3.